atherosclerosis, generalized
Homo sapiens, Harmonizome dataset GAD Gene-Disease Associations

disease cluster belonging to disease group cardiovascular (Genetic Association Database)

Set type: disease
Association: gene-disease associations curated from genetic association studies
Measurement: genetic association by data aggregation from genome-wide association and other genetic association studies

Genes (12):
PPARG, ITGB3, GP1BA, FGB, GNB3, ITGA2, CETP, PON1, LIPC, CD14, F7, SERPINE1
